Organism: Mus musculus
Source: miEAA, miRTarBase mature

microRNAs (4):
mmu-miR-298-5p, mmu-miR-1199-5p, mmu-miR-876-5p, mmu-miR-709

microRNA set: Dync1li1
